# PMC5100803-hyp-68-1424-s001.docx-4-Top Genes Up-Regulated

Organism: Homo sapiens
Source: Enrichr library Rummagene signatures
Set type: gene sets mined from supplementary tables of open-access papers
Resource: https://rummagene.com/

Labelled up (24):
ANO4, CCN1, CYP11B1, CYP11B2, EDNRA, FABP3, FOS, FOSB, GPC3, GSTA1, GSTA2, GSTA3, GSTA5, LGR5, LRRC39, MC2R, PRLR, RRAGD, SFRP4, SLC37A2, SULT2A1, SYTL5, TIPARP, VCAN

Study: PMC5100803
